Gene list: CD157/ITGB2 Signaling in Myeloid Cell
Species: Homo sapiens
Database: Enrichr library Elsevier Pathway Collection
Set type: genes taking part in a curated pathway
Resource: http://www.transgene.ru/disease-pathways/

Genes (26):
RAC1 NFKBIA ITGAM BST1 HCK CYBB GSK3B PTK2 ACTN1 FN1 FGR CRK DOCK1 ITGB1 AKT1 SRC IQGAP1 CDC42 PDPK1 VAV1 PTK2B SYK ITGB2 CBL CEBPB
BCAR1
